Gene list: diacylglycerol catabolic process (GO:0046340)
Species: Drosophila melanogaster
Database: FlyEnrichr library GO Biological Process GeneRIF Predicted zscore
Set type: genes predicted for the term from their co-expression with genes already linked to it

Genes (121):
- 2mit (2mit)
- 5-HT2B (5-hydroxytryptamine (serotonin) receptor 2B)
- Ace (Acetylcholine esterase)
- Actbeta (Activin-beta)
- Alk (Anaplastic lymphoma kinase)
- anchor (anchor)
- Ank2 (Ankyrin 2)
- Aplip1 (APPL-interacting protein 1)
- app (approximated)
- Appl (beta amyloid protein precursor-like)
- Arr2 (Arrestin 2)
- Atg1 (Autophagy-related 1)
- bchs (blue cheese)
- bdl (borderless)
- brp (bruchpilot)
- bun (bunched)
- Cadps (Calcium-dependent secretion activator)
- CaMKII (Calcium/calmodulin-dependent protein kinase II)
- CarT (Carcinine transporter)
- CASK (CASK)
- Cds (CDP-diacylglycerol synthase)
- chn (charlatan)
- chp (chaoptin)
- comt (comatose)
- Cow (Carrier of Wingless)
- cpo (couch potato)
- cpx (complexin)
- csw (corkscrew)
- Culd (CUB and LDLa domain)
- Dab (Disabled)
- Dap160 (Dynamin associated protein 160)
- dlg1 (discs large 1)
- dsb (debris buster)
- ewg (erect wing)
- eys (eyes shut)
- Fbxl4 (F box and leucine-rich-repeat gene 4)
- fred (friend of echinoid)
- futsch (futsch)
- fwe (flower)
- Galphao (G protein alpha subunit o)
- Galphaq (G protein alpha subunit q)
- Gfrl (Glial cell line-derived neurotrophic family receptor-like)
- Ggamma1 (G protein gamma subunit 1)
- Hcs (Holocarboxylase synthetase)
- Hs3st-A (Heparan sulfate 3-O sulfotransferase-A)
- inaD (inactivation no afterpotential D)
- inaE (inactivation no afterpotential E)
- Kap3 (Kinesin associated protein 3)
- lap (like-AP180)
- Lar (Leukocyte-antigen-related-like)
- Lgr1 (Leucine-rich repeat-containing G protein-coupled receptor 1)
- List (Lithium-inducible SLC6 transporter)
- Lpin (Lipin)
- lqf (liquid facets)
- Lrrk (Leucine-rich repeat kinase)
- Mctp (Multiple C2 domain and transmembrane region protein)
- mGluR (metabotropic Glutamate Receptor)
- Mhcl (Myosin heavy chain-like)
- Mob2 (Mob2)
- Nep3 (Neprilysin 3)
- Nep4 (Neprilysin 4)
- Nf1 (Neurofibromin 1)
- ninaB (neither inactivation nor afterpotential B)
- ninaC (neither inactivation nor afterpotential C)
- ninaE (neither inactivation nor afterpotential E)
- Nlg2 (Neuroligin 2)
- norpA (no receptor potential A)
- Nrx-1 (Neurexin 1)
- nSyb (neuronal Synaptobrevin)
- nwk (nervous wreck)
- Oamb (Octopamine receptor in mushroom bodies)
- Octalpha2R (alpha2-adrenergic-like octopamine receptor)
- pan (pangolin)
- par-1 (par-1)
- Pcf11 (Pcf11 cleavage and polyadenylation factor subunit)
- Pde6 (Phosphodiesterase 6)
- Pdh (Photoreceptor dehydrogenase)
- per (period)
- Pka-C1 (Protein kinase, cAMP-dependent, catalytic subunit 1)
- Pkn (Protein kinase N)
- Plc21C (Phospholipase C at 21C)
- Pph13 (PvuII-PstI homology 13)
- Pur-alpha (Purine-rich binding protein-alpha)
- Rab3 (Rab3)
- Rbp (RIM-binding protein)
- rdgB (retinal degeneration B)
- repo (reversed polarity)
- rg (rugose)
- Rh5 (Rhodopsin 5)
- Rh7 (Rhodopsin 7)
- RhoGAPp190 (Rho GTPase activating protein p190)
- rut (rutabaga)
- Schip1 (Schwannomin interacting protein 1)
- sdt (stardust)
- Shal (Shaker cognate l)
- shi (shibire)
- Sidpn (similar to Deadpan)
- Sik2 (Salt-inducible kinase 2)
- slgA (sluggish A)
- Snap25 (Synaptosomal-associated protein 25kDa)
- stmA (stambha A)
- stops (slow termination of phototransduction)
- Syn (Synapsin)
- Synd (Syndapin)
- Synj (Synaptojanin)
- Syt1 (Synaptotagmin 1)
- Syt4 (Synaptotagmin 4)
- t (tan)
- tau (tau)
- Ten-a (Tenascin accessory)
- ths (thisbe)
- tow (target of wingless)
- trp (transient receptor potential)
- trpl (transient receptor potential-like)
- Tusp (tusp)
- unc-104 (uncoordinated-104)
- unc-13 (unc-13)
- Wdr62 (WD repeat domain 62)
- wit (wishful thinking)
- wnd (wallenda)
- wrd (well-rounded)
